DAXX
Homo sapiens, Harmonizome dataset Pathway Commons Protein-Protein Interactions

death-domain associated protein. This gene encodes a multifunctional protein that resides in multiple locations in the nucleus and in the cytoplasm. It interacts with a wide variety of proteins, such as apoptosis antigen Fas, centromere protein C, and transcription factor erythroblastosis virus E26 oncogene homolog 1. In the nucleus, the encoded protein functions as a potent transcription repressor that binds to sumoylated transcription factors. Its repression can be relieved by the sequestration of this protein into promyelocytic leukemia nuclear bodies or nucleoli. This protein also associates with centromeres in G2 phase. In the cytoplasm, the encoded protein may function to regulate apoptosis. The subcellular localization and function of this protein are modulated by post-translational modifications, including sumoylation, phosphorylation and polyubiquitination. Alternative splicing results in multiple transcript variants. [provided by RefSeq, Nov 2008] (NCBI Entrez Gene Database, 1616)

Link: http://www.ncbi.nlm.nih.gov/gene/1616
Set type: interacting protein
Association: protein-protein associations from low-throughput or high-throughput protein-protein interaction data
Measurement: association by data aggregation

Genes (136):
ACVR2A, AIRE, AR, ASF1A, ASF1B, ATM, ATR, ATRX, AXIN1, BID, BTBD6, BUB1B, CA12, CALCOCO2, CARM1, CASP10, CASP8, CBS, CDC20, CDKN2A, CEBPB, CFLAR, CHAF1A, CREB1, CREBBP,
CSNK2A1, CTNNB1, CUL3, DAPK3, DBF4, DEK, DMAP1, DNAJA2, DNMT1, DNMT3A, ESRRG, ETS1, FADD, FANCA, FAS, FASLG, FKBP14, FTH1, FZR1, GRK5, H3-3A, H3C15, H3C2, H4C6, HABP4,
HAT1, HBA2, HDAC1, HDAC2, HDAC3, HIPK1, HIPK2, HIPK3, HIRA, HSF1, HSPB1, HSPB2, KPNA4, MAD2L1, MAP2K7, MAP3K5, MAX, MCM2, MCM3, MCM4, MCM5, MCM6, MCM7, MCRS1, MDM2,
MDM4, MRE11, MST1, MX1, MYC, MYH11, NASP, NBN, NCF2, NPM1, NR3C1, NSD3, PARK7, PAX3, PAX5, PDCD4, PIN1, PLAGL1, PML, PRMT1, RAD50, RASSF1, RBBP4, RBBP7, RELB,
RIPK1, RPL13, SENP2, SERBP1, SLC2A4, SLC9A1, SMAD4, SNW1, SPECC1, SPN, SPOP, STAT3, STUB1, SUMO1, SUMO2, TAF1, TCF3, TCF4, TCF7L2, TGFB1, TGFB2, TGFBR2, TNFRSF1A, TP53, TP63,
TP73, TRAF3, TRIM21, TRIM27, TSG101, UBA52, UBB, UBC, UBE2I, USP7, ZDHHC17
